# proton export across plasma membrane

Organism: Escherichia coli K-12
Source: Gene Ontology annotations
Aspect: biological process
Evidence codes: IBA biological aspect of ancestor; IDA direct assay

The directed movement of hydrogen ions (protons) from inside a cell, across the plasma membrane and into the extracellular region.

Genes annotated directly (2):
- pntA (pyridine nucleotide transhydrogenase subunit alpha): involved in, IDA PMID:8941721
- pntB (pyridine nucleotide transhydrogenase subunit beta): involved in, IDA PMID:8941721; IBA

Complexes and other annotated entities (1):
- NAD(P) transhydrogenase complex: involved in, IDA PMID:8941721

Identifier: GO:0120029
Synonyms: hydrogen ion export across plasma membrane
Parent terms: is a export across plasma membrane; is a proton transmembrane transport
